Organism: Mus musculus
Source: MSigDB 2026.2.Mm, Mammalian Phenotype Ontology

Members (6):
- Pnpla6 (patatin-like phospholipase domain containing 6)
- Sumo2 (small ubiquitin-like modifier 2)
- Tbx4 (T-box 4)
- Smad5 (SMAD family member 5)
- Stk11 (serine/threonine kinase 11)
- Tmed2 (transmembrane p24 trafficking protein 2)

Gene set: MP_DELAYED_CHORIOALLANTOIC_FUSION
late onset of the initiation and/or completion of the formation of a highly vascularized extra-embryonic fetal membrane by fusion of the chorion and allantois
Exact source: MP:0009656
